ZFP92 (ZFP92 zinc finger protein)
Homo sapiens, ChEA3 tissue library, all tissues

Content: genes co-expressed with the factor in samples of this tissue

Co-expressed genes (300):
CCT6P2, RP11-403I13.4, NPM1P19, RP11-106M3.2, RP11-757G14.3, WFIKKN2, GOLGA8M, RP11-306K13.1, AC004381.8, LMOD1, RNASE4, YTHDF3, PSMD12P1, CTD-2547E10.6, CLSTN2, CSPG4P5, ENPP7P4, PCBP2, RP11-123K3.4, TRMT112P3, SCAMP1, RP11-382B18.5, RP11-23J9.7, RP11-343C2.9, CSPG4P11,
OR2C3, BMS1P3, VPS11, PIGFP2, MINDY1, SERTM2, AC027682.1, ZBTB45P1, PPP1R2, PTP4A2P1, ZNF512, RP11-248C1.3, ZNF239, DEFB109D, NEBL, CTD-2104P17.1, RP11-885B4.2, BMS1P7, AC131097.4, SPTLC1P1, CSPG4P13, RP11-27I1.4, CSPG4P10, IL36R, OSTCP8,
AC005779.2, GS1-600G8.4, RP11-1221G12.2, CTD-2643K12.1, XX-FW81066F1.2, ZNF773, RP11-1223D19.2, RP11-141C7.2, KRT18P61, RP11-141C7.5, R3HDM2, MTCYBP7, RP11-278J20.2, SLC24A3, AC009120.3, RP5-937E21.8, AL365273.1, RP11-403P17.5, GEMIN2, RP11-303G3.6, RPS20P33, CTD-2313N18.7, TRAV8-4, FAM238A, PTCHD3P1,
NFATC3, GPR79P, DEFB109A, AQR, ANGPTL5, ANKRD62P1, ZNRF2P2, AF011889.5, RP11-206L10.8, AC093724.2, PPP2R2D, GFOD3P, PFN1P3, HAPSTR1, BMS1P21, PIP4K2C, PARGP1, RP11-1212A22.4, RP11-697N18.3, OR6E1P, BMS1P4, RP11-369J21.13, SDHCP4, AC090958.5, IFITM4P,
ADGRV1, MTMR7, ZNF280B, TMEM247, RP11-403I13.9, DUX4L18, RP11-903H12.5, RPL7P42, PCSK2, ERMAP, BP-2189O9.2, AC108938.5, ZNF34, PGBD4P3, LA16C-306E5.2, AC010547.9, RP11-96C23.11, CYSTM1, MAGEE1, RP11-505K9.4, PDZK1P1, ZNF57, BMS1P2, KIZ, ATE1OSP,
NKX2-2, UTS2, DNAJB13, CR848007.2, GLUD1P6, ZNF839, CEP164P1, CD99P1, RPL7P52, FAM91A3P, RP11-392E22.5, PDXDC2P, PJVK, RP11-458D21.5, OR2A1, RP11-73B2.6, PDPK2P, CYCSP35, SSPN, RP11-1223D19.1, RP11-50E11.2, RP3-465N24.5, RHOXF1P1, SNX18P26, SMURF2P1,
TNFRSF9, PINK1, PPP1R21, RP11-402G3.3, RP11-1277A3.2, ZNF705A, FBXW4, BP-2171C21.2, TEX21P, SNX18P2, ALX3, NBPF1, EIF4ENIF1, ANTXRL, STRIP1, TPTE2P2, SLC71A2, USP51, AC016894.1, PDK4, RPL23AP47, ZNF518A, LINC00674, TPTE2P5, POLDIP2,
CCPG1, RP11-111F5.5, XXBAC-BPG181B23.6, RP11-574E24.3, CTR9, RP11-508N22.9, FAM91A1, CCDC180, BBOF1, PMFBP1, UBBP3, RP11-119J18.1, AC010980.2, POLR1HASP, NEURL4, CDK3, UBXN8, CTB-50L17.14, DSN1, ZFP90, RP11-195F19.5, AC097374.2, RP4-614O4.11, PFN1P6, AC023908.1,
CCDC179, SIGLEC11, TUBA3E, RP1-172N19.1, SDHAP1, RIOX1, RP11-301M17.1, PRSS51, ASRGL1, ZP3RP, PDXDC1, WHR1B, HCG27, DENND2D, TUBA3D, RP5-1028K7.3, CFAP99, HINT1P2, ADAD2, PRIM2, SERGEF, ARNT, PPP1R2P1, SSX3, RP11-844P9.2,
RPSAP41, SYNJ2BP-COX16, LIAT1, TSTD3P, DNM1P51, ACKR5, GPAA1P1, NBDY, PKDREJ, ZNF491, RP11-574K11.31, AC243587.1, HMGN2P5, FAM236A, RP5-1021I20.4, CECR7, SLC30A5, ZSCAN12P1, PPP1R9B, CCDC200, AC068279.3, CHMP3, BEND3P1, GRIP2, RP11-266K4.1,
KIAA0040, CENPBD1P, CDIPTOSP, RP11-43F13.1, RP11-551L14.8, DTWD1, RP11-402P6.9, LDHAL6CP, RPS27AP2, KCNE2, RP11-250H24.2, HMCN2, GS1-259H13.13, FER1L5, POU5F1P5, FTOP1, CSNK1G1, NBPF5P, LINC03124, AGAP13P, POM121L9P, RP11-1023L17.1, GLUD1P3, AC013474.4, ZNF736P9Y,
SUGT1P1, CT62, PCDHGA10, RSU1P3, FAM47E, TPTE, TUBA3C, RNF103, RP11-236F9.2, NR0B1, CATSPERZ, CXorf51B, C11orf97, PPP1R2B, C1QTNF3-AMACR, ACSM3, RP11-55J15.2, RP1-102G20.2, C2orf42, GBGT1, SH2D6, ADRB3, RP11-419C5.2, FAM231D, RPL23AP87
